Organism: Homo sapiens
Source: Human Phenotype Ontology gene annotations

Genes with this phenotype in their diseases (4):
- ABCD1 (ATP binding cassette subfamily D member 1): X-linked cerebral adrenoleukodystrophy (ORPHA:139396, very frequent)
- GFAP (glial fibrillary acidic protein): Alexander disease (OMIM:203450)
- ADAT3 (adenosine deaminase tRNA specific 3): Intellectual disability-strabismus syndrome (ORPHA:363528, occasional)
- HTRA1 (HtrA serine peptidase 1): cerebral arteriopathy, autosomal recessive, with subcortical infarcts and leukoencephalopathy 2 (OMIM:600142)

Phenotype: Diffuse demyelination of the cerebral white matter
A diffuse loss of myelin from nerve fibers in the central nervous system.
Identifier: HP:0007162
Parent terms: is a CNS demyelination
